# mmu-miR-12182-3p

Organism: Mus musculus
Source: DIANA-TarBase v9

Targets supported by HITS-CLIP (3):
- Tab2 (TGF-beta activated kinase 1/MAP3K7 binding protein 2)
- Chd8 (chromodomain helicase DNA binding protein 8)
- Bend4 (BEN domain containing 4)
